TBX5 (T-box transcription factor 5)
Homo sapiens, ChEA3 tissue library, muscle

Content: genes co-expressed with the factor in samples of this tissue

Co-expressed genes (299):
TECRL, HCN4, CACNB2, RYR2, DRD1, KCNH7, CLEC2A, DNAJC5G, ERC2, RAB3IP, PRICKLE1, REC114, CORIN, CIMAP3, VWDE, KLRF2, DPY19L2, DPY19L2P1, SNAP91, MYOCD, TDRP, BRINP3, RP11-415I12.2, MACROH2A1, ATP1B2,
TBX20, NREP, EDDM3B, CACNA1D, TMEM200C, DNAJC19P8, RBPMS2, DAB1, RUNX1T1, MTUS2, DNAJC6, MRPS36P4, SEC61A2, LYZL4, ANKRD45, INTS6L, CYFIP2, GRIP1, PPFIA2, MTND2P23, CADPS, ERBB4, COX6CP13, FXYD6, WEE1,
SEMA6D, CACNA1G, RP11-812D23.1, DPP3P2, CYP46A4P, DENND5B, PPP1R13B, DSP, FIGN, BMP5, CACNA2D2, PKP2, TMEM163, CXXC4, CTTNBP2, EGFEM1P, NEBL, MAPK4, RBPMS, NETO1, ZC4H2, ELAPOR2, CBX5, SLC30A3, ICA1,
NUDT4, MYRFL, LIX1, CACNA1C, EPB41L3, RP11-287J9.1, EPHA4, MYL4, IL17RB, ZNF608, SLC16A12, ZMYM3, SLCO3A1, PHF21A, EZR, TRIM24, KIF26B, OR13K1P, TJP1, RP11-549A6.1, FNDC9, FGD6, CHKA, RASSF5, GTF2F2P1,
MARK1, MEF2A, OTOGL, ISOC1, SLC8A1, WNK1, ATP11A, PCDHA3, CDKL2, EFNB3, MYEF2, LAPTM4B, USP51, NSUN7, LIN7A, UBE2FP2, PLEKHA7, EDDM3DP, PLXNA4, TANC2, PBX3, HIGD1AP6, PLEKHA5, GCNT2, RPS26P21,
SAMTOR, PLAGL2, SPHKAP, SLC6A2, LDHB, GATA4, GJA3, DISC1, GCNT2P1, POPDC1, GJA5, ZMAT4, KIF21A, RP11-180P8.4, OR2H2, RNF207, FAAH2, MAN1C1, RPSAP33, ABAT, KRT8P24, RP11-87N24.1, DCAKD, ADCY5, ATP1A1,
RP11-351E7.2, SYN1, DAAM1, STRBP, CCDC141, MSX2, RP11-846F4.10, DLG3, CXADR, SYT9, PDLIM1P4, RP11-573M3.3, HTR1B, PHC1P1, PDK1, ADGRL1, MYZAP, BMP7, GDF11, MATCAP1, ZNF827, COQ10BP2, ARHGAP42, PPP1R14C, RSL24D1P8,
ASXL3, NAV1, FBN2, KCNJ5, GATA6, CTNND2, OR7E7P, PAQR6, ADD2, ZNF521, MCC, HAND2, NLK, NOL4L, KCNH2, MTND1P21, SPSB4, VSNL1, CHRM2, ADAM23, RPS29P2, GOLIM4, RP11-98H4.1, PRKAG2, NAV2,
GNAS, PLEKHG4B, XPR1, VN1R108P, TMEM178A, MATCAP2, TNNT2, GABBR1, RP11-98H4.4, PHC1, DOC2GP, KCNMB4, PTPRD, NRTN, KDM6A, CUX2, ABI2, CDH2, HOOK1, DIP2B, S1PR1, PCDHA8, ADGRB2, SERPINI1, HMGB1P17,
SLC6A16, FHOD3, RPL5P1, PRR36, ERBB2, REST, ADAM11, OSBPL9P4, ABLIM1, AC080125.1, FBXL7, PRKCZ, MTND1P6, AFF2, ANKRD18A, AC021876.4, EDDM3A, GAL3ST3, ETV1, FBH1, ZNRF3, XPO6P1, NOS1AP, FRMD4B, OR13H1,
ATF7IP2, RTN4RL1, DNAH10OS, RP11-656G20.1, PRPF38AP2, EPOR, GAS2L1P2, FRMD5, SPMIP4, SORBS2, CLGN, EMP2, PTPRK, NINL, OR52H1, HDAC1P2, NAALAD2, FAM241B, MYBPC3, ARHGEF9, CELSR1, RPS15AP34, MDGA2, SENP1, RP11-566K19.5,
SALL2, PDE6B, CCDC160, OR51B3P, CHN2, OCLM, CRIP2, RIMKLA, MLLT10, CCNJL, ARSDP1, OGDHL, TRPC1, OR52T1P, RP11-73M18.11, ADCY6, RP11-214K3.5, KCNA4, ACTL8, ACVR1B, KIAA1958, RP11-269G24.8, CACHD1, UBXN2B
